Organism: Homo sapiens
Source: Harmonizome dataset COMPARTMENTS Text-mining Protein Localization Evidence Scores
Set type: cellular component
Association: protein-cellular component associations from automated text-mining of biomedical literature
Measurement: association by text-mining

Genes (1324):
SYP, ACHE, GRIA1, MARCHF7, MUSK, GRIN2B, SYN1, BDNF, GPHN, SLC17A7, BCHE, GRIN2A, SYT1, CHAT, RAPSN, PVALB, GRM1, SLC17A6, TH, TAC1, GAD2, CHRNA4, GRIA2, CNR1, SLC18A3,
BSN, NLGN1, GRM5, GRIA4, NPS, SLC1A2, RAB3A, SLC18A2, SLC32A1, DLG1, NSF, SV2A, DLG4, CALB1, VAPA, CALM1, CALM2, CALM3, NLGN2, PICK1, SLC1A3, CAMK2G, SHANK3, GRM2, NPY,
GABBR1, CALCA, DLG3, SLC6A1, SLC6A4, HOMER1, STX1A, SST, VAMP2, DOK7, SLC17A8, CALB2, DMD, NRXN1, UNC13A, NGF, SYN3, KARS1, UNC13B, DNAJC5, CHRNE, GRM7, UTRN, SYN2, STXBP1,
GAD1, NTF3, MGAM, RIMS1, CCK, CBLN1, ARC, EIF4G2, GRM4, GDF5, DAG1, SYT2, SV2B, GAP43, PDYN, TJP1, NRG1, NTS, ARHGEF9, GUK1, DBH, FMR1, SHANK2, NLGN3, CHRNA1,
CREB1, COLQ, SNAP23, DNAH8, SHANK1, ADCY2, AMPH, RBM10, SRC, GRIK1, PPFIA1, GRIP1, PPFIA3, SNAP25, PSD, SH3GL2, NTF4, CASK, DRD2, SLC1A6, SYNJ1, GRIA3, CDH2, APP, OPRM1,
SLC30A3, CRH, NCAM1, POMC, PCLO, GJD2, RPH3A, OTOF, NDUFB11, CACNA1A, PPP1R9B, VIP, TAP1, PNMT, GRIN2C, CADM1, FOS, SV2C, DBN1, SLC6A2, ERBB4, SNAP91, VAMP1, ERC1, CDK5,
SYT4, TACR1, GNRH1, GDNF, GLUD2, GAL, FYN, MAP2, CACNA1B, NLGN4X, SYNPR, RELN, SOD2, EPHB3, MECP2, HCRT, SLC6A3, TRH, SCN10A, TARP, MAGI2, PRSS12, DLGAP1, PRNP, STON2,
PLA2G1B, MAPT, PSEN1, LRRTM2, GRID2, DNM1, CPLX1, LRP4, ABAT, LRRC7, KIF1A, TRPV1, CD4, EPHA4, TECTA, CTBP2, HTR1A, GFAP, GRM8, PCDH11X, KIRREL2, CPLX2, LRRTM1, INS, SRR,
GPX5, GPX4, DSE, CBLN2, PCDH11Y, GPX1, LAMB2, CHRND, SYT3, GRIN2D, SMN2, SLC1A7, AKT1, NGFR, EGFLAM, SLC1A1, DNM2, STX1B, NETO1, CPEB1, TNR, AGRN, HOMER2, EPHB2, P2RX2,
ERC2, NECTIN1, CAMK2A, IL1RAPL1, RAC3, RAC1, CA4, PACSIN1, NCS1, NT5E, CBLN4, CDC42, COMT, NXN, CACNA1F, SMN1, ICAM5, RCVRN, FIG4, CD44, CABP1, CAT, LGI1, CABP4, PRIMA1,
NRGN, VAMP3, MME, CHRNA7, HTR3A, KCNA4, LRPAP1, APLP2, DTNBP1, SNAPIN, VAV1, SYT7, CAPZA1, MAPK8IP3, KCNC1, UNC13C, CNTF, CTNND2, KCNA1, RAB1B, RHO, NBEA, PTPN11, DISC1, FGF22,
GUCY2C, SYNGAP1, ARF3, KLRK1, MAP1B, TPH1, CHGA, RAP2B, NPR1, GRM6, SAR1A, P2RX3, ADCYAP1, CHRNB1, DNM3, DLGAP2, APOE, NRXN3, NRXN2, DLGAP3, SLITRK1, CA1, KCNA2, LCK, GLUL,
DAGLA, NYX, SDF4, ENO2, ADORA1, GRIK2, GRIN3A, FAAH, DSCAM, RBFOX3, GFPT1, DCX, NPAS4, NAPA, NRCAM, PTPN12, ANK1, PTPRD, GIT1, LGALS4, GRID2IP, NPTX1, ICAM1, GABARAP, RAB3C,
CASKIN1, RIMS2, HTT, BCAN, CBLN3, GLRA3, TNC, IGKV1-17, MTOR, APLP1, CHRNG, SCG2, CLRN1, ATP12A, CDH8, ATP4A, CADM3, PLEK, IGF1, STX3, SCN8A, KIRREL3, FGF2, SDC2, SLC18A1,
GLRB, EZR, LRRK2, NES, TRPM1, DDC, MYO5A, NPTN, EPS15, SNCB, WAS, NCAN, P2RX1, ERBB3, ADA, SVOP, PTPN3, JUN, PRKN, DAGLB, PNOC, SNTB1, MAP4, CHRNA10, LRFN2,
PENK, OPHN1, LYPLA1, ADCY8, PTPRZ1, NEXN, NPTX2, L1CAM, CORT, LRRC4, PRF1, CAMK2B, CTTN, GRIN1, AFDN, MNX1, GLS2, ALB, GABRR1, SYNGR2, DRD1, GRIK4, PISD, GNAT3, CRIPT,
P2RX7, EFNB3, FBXO45, LRFN5, AVP, EGR1, MPDZ, ESR1, NLGN4Y, NAALADL2, OGFRL1, RASGEF1A, C2orf80, ARHGAP11B, PCDHB4, HOMER3, SYT11, BCS1L, NTRK2, SHISA9, STX4, SNTA1, CASP3, CHGB, GRM3,
CAV2, LRFN1, BAIAP2, ANK3, LIN7A, UNC119, GPRIN2, ATP2B2, LIN7C, ANKS1B, STAU1, NTNG2, CAMK1, ISL1, IQSEC2, DNMBP, SCN3A, NRN1, CLSTN3, RAB3B, DCT, MGLL, RICTOR, SLC5A7, SNTB2,
SLC16A7, HSF4, SEMA3A, LAP3, GSTA3, TBR1, MBP, ITPR1, MSN, HSPA8, SYT9, GLS, CNKSR2, THY1, PACSIN3, MARCKS, GSTA4, GSTA2, ADAM10, GSTA1, FCN3, PLK2, CLCN3, KCNJ10, CSN1S1,
GHRL, MAOA, GHRH, GPRIN3, BACE1, RAP1GAP, ERBB2, LHB, MEA1, CRHR1, NHERF1, CHRNA9, CARF, CPEB3, CACNG2, NOS1, SLITRK5, NRP1, ST8SIA4, EFNB2, KALRN, ARHGAP32, TYRO3, PHF20, NMT1,
PTEN, GRP, SYBU, SYT5, NAPEPLD, PCDHA10, ADCY1, PTPA, FAT1, ARF6, SRCIN1, GLRA1, UBE4B, HLA-B, NGEF, LEP, RTN4R, KCNC4, ADGRL3, MSTO1, RTN4, NRG2, OPN4, EPHB1, MAOB,
S100B, KIRREL1, LRFN4, DNAAF10, LIMK1, AQP4, SLC10A4, GRB2, FUS, NTNG1, CDH7, SLC6A17, KIR2DL1, AANAT, MRAP, DIPK2A, SP8, CLSTN1, SLITRK3, PORCN, B3GAT1, MAPK3, GYPE, WNT7A, RAC2,
CDH19, GSR, ASIC1, NETO2, DAO, CARTPT, NALCN, ITPR3, GLB1, GLUD1, EFNB1, EPHA7, NCR3, NEUROG2, KNG1, TOB1, CZIB, DIPK2B, SKAP2, ACE, SLC6A5, LPP, ST8SIA2, INA, VASP,
CYFIP1, RIMS3, MYEF2, ACTG1, TMPO, CDH9, CNTNAP2, HSPA4, KIF3A, MYOG, SERPINE2, PCDH20, KIF1B, RDX, RAPGEF2, DMXL2, PLPP6, LIF, ACP4, CNTN1, ITSN1, ACTB, SACS, DLL1, SYNGR3,
CDH10, GNAQ, CALY, GSG1L, FBL, PTPRF, UBE3A, ANXA2, FGF1, ABHD6, CHRFAM7A, MMEL1, P2RX4, ATCAY, CAMK4, ENTPD2, LRRC4C, OXT, DMPK, GJA9, DECR1, ITGA2, FN1, PDE4A, PFN2,
DPYSL5, KCNJ9, ZDHHC8, CNP, ADAM22, IARS1, EPHA3, SEPTIN5, BEGAIN, ATP6V0A1, SDK2, CYLD, IGHMBP2, SYNPO, TFRC, ARHGEF17, MAPK8, LDLR, AKAP1, KCNMA1, CTNND1, MYF6, PTN, SLC38A7, FOLH1,
CD69, ATP11A, LAT, RAB39B, ARHGEF7, ALDH5A1, SNCG, DNAJC5B, RS1, CD209, LRFN3, NOTCH1, TULP1, KCNQ4, PLCB4, WDR7, EFNA2, CELSR3, ATP1A2, POU4F2, INSR, DRD3, DACH2, SRPX2, OMG,
CAMK2N2, CD247, MPP3, SOCS2, HTR2A, DRD5, POU4F1, CA13, LRRTM4, GPR162, AP2M1, MMP9, MYOD1, ZNF81, EN1, CLSTN2, SLC17A5, LGI2, MOG, ADORA2A, ZDHHC2, RAB3GAP1, CNTN2, PDLIM5, TAAR1,
ADGRB1, RGS4, ELP1, CACNA1H, BIN1, RCAN2, PANX1, ADGRB3, PLAT, ADGRL2, NPHS1, NECAP1, NFASC, CDH23, TAMALIN, NXPH1, CAV3, RYR1, SCN4A, ACTN2, ARHGEF6, CABIN1, EPB41L1, EGR3, SLC2A1,
GDI1, IL1B, GUCY2D, RAB5A, GAST, SEPTIN3, EHMT1, RET, PPP1R1B, SCGN, ABHD12, LRRC4B, SVOPL, SDK1, LEPR, ICA1, NTM, ESR2, LCP2, CTBP1, NRP2, FTH1, GUCA1B, SDC3, ICAM3,
CNIH2, MYCBP2, DVL1, KIF5B, SHH, SYT6, TNF, NRTN, ITPKA, SPTB, GPR179, CACNB2, NSG1, SGTA, ZDHHC17, CPLX3, CD226, POMGNT1, FTL, TF, RAX2, CD81, CPLX4, TSPO, GABRD,
DTNB, KLHL8, PTPN5, PFN1, NR3C1, GABRA4, EPB41, UNC13D, DNAJC6, SYT10, CST7, HCN1, KCNJ3, SAMD4A, P2RY1, KEL, CSAD, MYO6, DOC2B, MYO7A, VSX2, MRO, CDH18, EFNA3, G6PD,
PTK2B, SYT12, GRIP2, AIF1, RAB27A, GSK3B, SYNJ2, AP1M2, TRHDE, PIP5K1C, AQP6, DCTN1, STMN2, PACSIN2, ALPP, FGFR1, EMX1, GABRA2, CDH11, OSBPL6, BTBD9, RAB3D, INPP5A, RPS6KB1, SDCBP,
SPAST, USP14, LRIF1, CEMIP2, PYY, SERPINB1, WFDC1, SYCP1, FLRT3, SYPL1, MMP24, ALPG, GJA1, ALPL, SYNGR1, CDKL5, SDCBP2, RAB8A, TUBA1A, HDAC4, CDH6, CRB1, PLCG1, CNTNAP1, KLK4,
CAMKK2, SYNE1, PHF1, CAPNS1, FSCN1, TNS1, CNOT2, NAT9, KCTD16, PDSS1, VEZF1, EFHC1, NEUROD2, PRCP, ELL, SNCAIP, DDN, HTR7, DAD1, AGRP, VAMP4, SIRPA, GZMB, PCDHB16, CTLA4,
SEPTIN6, MDGA2, SLC38A6, PAK3, BRSK1, HCN2, SEMA3F, MCTP2, HLA-C, CAST, SH3GL3, PPP1R9A, MAP1A, SHARPIN, DDO, KIF17, CADPS2, SPAG9, EPN1, DNPEP, GDI2, SGPL1, WNT3A, MCF2, RIPK4,
NEFL, ZC4H2, PRR7, NMNAT1, HMOX2, MYBPC1, GOT2, FBN2, CNRIP1, ANKRD22, C11orf21, PDZK1, ANK2, CX3CR1, SLC38A5, DPYSL2, CRMP1, SYT15, RGS7BP, SLC22A3, CTTNBP2, KIF5C, CAPS2, IQSEC3, GOPC,
PAK1, CNTN6, KIDINS220, PPP1R12A, PRICKLE2, DNAJB1, SNPH, ADGRL1, SLC29A4, RALA, POU4F3, CAV1, SLC1A5, RIMS4, NOS3, MYT1L, GABRB2, IGSF9B, ANXA6, KCNJ4, PRKAR2B, TYROBP, PLXNA4, CACNA1G, ERVW-1,
RTN4RL1, SYT13, PDZD11, GNB5, PRRT2, OGT, SNN, EFNA5, TMEM144, FXYD1, MYLK, PUM2, PLS3, PCDH15, TRPM7, C1QL4, TRPC7, DLX1, MCHR1, MBOAT2, FBLL1, ECEL1, NPTXR, EIF4E, CNTNAP4,
YWHAQ, GABRA1, SH2D1A, OARD1, EPHA5, TOR1A, POU3F4, GDA, INPP4A, NCR1, GOT1, EPHA6, VPREB1, TIAM1, RBPJ, IGHV3-30, PREX2, CUX2, MDGA1, NTN1, KCNC2, NEGR1, TTYH1, ADRA2A, ADCY7,
RASGRF1, CA2, SHPK, DNER, SIGLEC1, CNGA3, CDK16, LRATD2, PRL, PTPN13, FLOT1, CD80, KLRD1, SLC24A1, GLIS2, EEF2, ITK, DBNL, MAPK12, HAP1, ENTPD3, MLH1, KCNA6, SETD5, DSCAML1,
SCAMP1, NCKIPSD, RHEB, ZNF224, CNTN5, DES, NF1, PLEC, NDEL1, TGFB1, PFN4, LNX1, SPG7, FMR1-AS1, SEMA4F, BASP1, EFR3A, USH1C, RTN4RL2, NPEPPS, BCR, DACT1, ADGRV1, VGF, ITGAL,
ALLC, EEF1AKMT3, PPT1, SLC8A1, CLTC, CALCRL, NRL, GCG, STAU2, MYNN, OPRL1, VCL, HTR1B, METTL13, LAMA2, IQSEC1, IAPP, SSR1, RINL, ZDHHC3, TSN, TCHH, CADM2, CDC42BPG, CLINT1,
USH1G, TARDBP, P2RY2, PKN1, CX3CL1, RPIA, BAIAP2L1, CPE, ENTPD1, NDE1, KLHL24, IL6, GABRR2, PTK7, TRAK2, TSC2, CORO6, CSN3, TTR, CACNA2D4, INPPL1, AP1S2, POLR2I, AKAP5, CERK,
RAB8B, PAFAH1B1, CTNNB1, TPRG1L, ABL2, AP3M2, CSNK1G2, INPP5K, ZBTB42, GPS1, PCP4, CC2D1A, SNRNP40, TACSTD2, VCAN, PIP4K2A, TP73, FBXL20, PTPRJ, PPP1CB, APBA1, INCA1, PNMA2, HPCAL4, PDE6C,
B3GNT1, MIR137, CA3, IGSF9, APBA2, COL19A1, ALG10, STRN, PLXNA3, DDX11, OPRK1, CRHR2, SERF1A, SERF1B, ERGIC2, UPB1, MOB4, STRN4, PTPRT, OPLAH, APPL2, GPC4, GABRE, ZNF197, CLCN2,
MEGF10, RGS10, RNF167, POMT1, ARFGAP3, TAC3, KLHL1, CLDN14, TBKBP1, RGS11, DGKZ, DNAJB2, H1-1, ANO2, ATP1A3, CACNB1, SEMA6A, MCF2L, HCAR1, SSPN, ELOVL4, WNT9A, NRDC, DPAGT1, LYNX1,
MIR203A, KIF26B, FKTN, MYF5, PDZRN3, MAFB, TANC1, SLC12A1, TANC2, GPC6, NPHP4, GNPTAB, DLG2, POU6F2, SLC12A5, ADRA2C, PTPRB, EMC7, ADAMTSL3, PKD1L2, VAPB, ACAP3, BMPR2, ADAM19, CAMP,
PCDH10, GARS1, REM2, NAV1, HLA-E, ITGA7, MAGEE1, THBS3, ARNT2, DLG5, WNT8A, ATOH1, RGS7, TRAPPC4, SNTG2, KLRC1, TNFRSF4, KCNN2, ORC3, SRGAP3, EEF1A2, LZTS2, ENO3, PNPLA6, UTS2B,
B3GNT3, PRG4, UCN2, MEOX1, MTM1, FOXP3, MMP3, APBB2, ADAMTSL1, PRG1, TRPA1, VPS35, MED18, RGMA, SLC12A6, NPY2R, DIAPH3, NKX6-2, LZTS1, SLC12A7, ROBO3, NUTM1, NRG4, ALG13, YWHAG,
ADAM23, RNASEH2A, PROK2, ALG14, SGCA, NMS, IGLL5, FST, SLC7A11, CD55, TBC1D15, MAF1, SOD1, VAC14, AR, TTN, RGS12, SPG11, PTPRS, COL13A1, TSPAN7, GMFG, PRDM2, PLA2G2D, TNIP1,
ADAM28, SGCE, VEZT, CRX, TMEM11, PTPN22, FGF5, CD59, IL17C, PDC, PALLD, CHRNA5, TNFRSF21, TRIM63, FUT4, MIR133B, TRPV3, HDAC2, NFKBIZ, CHRM2, LAMA5, TNFRSF19, F2R, CA8, TMOD4,
CRCP, KMO, ONECUT3, DRP2, PYCR1, CLASP2, FOXG1, COL25A1, PYGB, PYGL, PYGM, DLC1, CNR2, SEMA4D, GAS7, CLIP3, CR1, LMNB1, ANO1, EMB, MCM8, SPATA13, COMMD1, CADM4

Gene list: synapse
The junction between a nerve fiber of one neuron and another neuron or muscle fiber or glial cell; the site of interneuronal communication. As the nerve fiber approaches the synapse it enlarges into a specialized structure, the presynaptic nerve ending, which contains mitochondria and synaptic vesicles. At the tip of the nerve ending is the presynaptic membrane; facing it, and separated from it by a minute cleft (the synaptic cleft) is a specialized area of membrane on the receiving cell, known as the postsynaptic membrane. In response to the arrival of nerve impulses, the presynaptic nerve ending secretes molecules of neurotransmitters into the synaptic cleft. These diffuse across the cleft and transmit the signal to the postsynaptic membrane. (Gene Ontology, GO_0045202)
